METTL16 (Homo sapiens): relations recorded in MSigDB transcription factor motif sets

METTL16 has its expression controlled by MAZ; YY1; ZBTB14.